# Foam cell, Blood vessel

Organism: Homo sapiens
Source: CellMarker 2.0
Tissue: Blood vessel
Condition: normal

Marker genes (4):
- ABCA1 (ATP binding cassette subfamily A member 1): experiment (PMID 32981416)
- ABCG1 (ATP binding cassette subfamily G member 1): experiment (PMID 32981416)
- MMP9 (matrix metallopeptidase 9): experiment (PMID 32981416)
- OLR1 (oxidized low density lipoprotein receptor 1): experiment (PMID 32981416)

Cell Ontology: CL:0000891
Papers: Microanatomy of the Human Atherosclerotic Plaque by Single-Cell Transcriptomics. Circulation research 2020 (PMID 32981416)
